Organism: Macaca mulatta
Source: Gene Ontology annotations
Aspect: cellular component
Evidence codes: IBA biological aspect of ancestor; IEA electronic annotation

Genes annotated directly (2):
- ITGA9: part of, IEA; IBA
- ITGB1: part of, IEA

GO term: integrin alpha9-beta1 complex
An integrin complex that comprises one alpha9 subunit and one beta1 subunit.
Identifier: GO:0034679
Synonyms: alpha9-beta1 integrin complex
Parent terms: is a integrin complex
